TG(18:3(9Z,12Z,15Z)/18:1(11Z)/20:5(5Z,8Z,11Z,14Z,17Z))
Homo sapiens, Harmonizome dataset HMDB Metabolites of Enzymes

Link: http://www.hmdb.ca/metabolites/HMDB55214
Set type: metabolite
Association: protein-metabolite associations by manual literature curation
Measurement: association by literature curation

Genes (34):
- PLB1 (phospholipase B1)
- LPL (lipoprotein lipase)
- APOA5 (apolipoprotein A5)
- APOB (apolipoprotein B)
- APOA1 (apolipoprotein A1)
- LIPF (lipase F, gastric type)
- LIPE (lipase E, hormone sensitive type)
- MOGAT1 (monoacylglycerol O-acyltransferase 1)
- PNPLA4 (patatin like domain 4, phospholipase and triacylglycerol lipase)
- CD36 (CD36 molecule (CD36 blood group))
- LIPG (lipase G, endothelial type)
- CPT2 (carnitine palmitoyltransferase 2)
- PNLIPRP2 (pancreatic lipase related protein 2 (gene/pseudogene))
- MTTP (microsomal triglyceride transfer protein)
- LIPC (lipase C, hepatic type)
- LIPA (lipase A, lysosomal acid type)
- CETP (cholesteryl ester transfer protein)
- MOGAT2 (monoacylglycerol O-acyltransferase 2)
- CPT1B (carnitine palmitoyltransferase 1B)
- APOA4 (apolipoprotein A4)
- APOC3 (apolipoprotein C3)
- PNPLA3 (patatin like domain 3, 1-acylglycerol-3-phosphate O-acyltransferase)
- CES1 (carboxylesterase 1)
- DGAT1 (diacylglycerol O-acyltransferase 1)
- CEL (carboxyl ester lipase)
- PNLIP (pancreatic lipase)
- PNLIPRP1 (pancreatic lipase related protein 1)
- SLC27A1 (solute carrier family 27 member 1)
- MGLL (monoglyceride lipase)
- P4HB (prolyl 4-hydroxylase subunit beta)
- MOGAT3 (monoacylglycerol O-acyltransferase 3)
- APOE (apolipoprotein E)
- CPT1A (carnitine palmitoyltransferase 1A)
- DGAT2 (diacylglycerol O-acyltransferase 2)
